Organism: Sus scrofa
Source: Gene Ontology annotations
Aspect: cellular component
Evidence codes: IEA electronic annotation

Genes annotated directly (2):
- SCRIB (scribble planar cell polarity protein): located in, IEA
- ITGB1 (integrin subunit beta 1): located in, IEA

GO term: myelin sheath abaxonal region
The region of the myelin sheath furthest from the axon.
Identifier: GO:0035748
Parent terms: is a cellular anatomical structure; part of myelin sheath
